microRNA set: GANAB
Species: Homo sapiens
Database: miEAA, miRTarBase mature

microRNAs (35):
hsa-miR-107 hsa-miR-125b-5p hsa-miR-1273c hsa-miR-1291 hsa-miR-1296-5p hsa-miR-136-5p hsa-miR-146b-3p hsa-miR-155-5p hsa-miR-15a-5p hsa-miR-15b-5p hsa-miR-16-5p hsa-miR-17-5p hsa-miR-181a-5p hsa-miR-181b-5p hsa-miR-195-5p hsa-miR-203a-5p hsa-miR-222-3p hsa-miR-23b-3p hsa-miR-29a-5p hsa-miR-29b-2-5p hsa-miR-3074-5p hsa-miR-324-5p hsa-miR-34a-5p hsa-miR-3619-5p hsa-miR-484
hsa-miR-497-3p hsa-miR-515-5p hsa-miR-519e-5p hsa-miR-615-3p hsa-miR-629-3p hsa-miR-6775-3p hsa-miR-7152-5p hsa-miR-7160-3p hsa-miR-92a-3p hsa-miR-93-3p
